cfa-miR-8896
Canis lupus familiaris, miRDB v6.0

Method: targets predicted by MirTarget, scored from 50 to 100; a score above 80 is most likely real

Transcript models since retired from RefSeq, score 80 or more (2):
XM_014122482 XM_005625165
